GO term: electron transport chain
Species: Xenopus tropicalis
Database: Gene Ontology annotations
Description: A process in which a series of electron carriers operate together to transfer electrons from donors to any of several different terminal electron acceptors.
Identifier: GO:0022900
Parent terms: is a generation of precursor metabolites and energy
Child terms with annotated genes: respiratory electron transport chain (57); P450-containing electron transport chain (3)
Aspect: biological process
Evidence codes: IBA biological aspect of ancestor; IEA electronic annotation

Genes annotated directly (4):
- etfdh (electron transfer flavoprotein dehydrogenase): acts upstream of or within, IEA | involved in, IBA
- fdx1l.2 (ferredoxin 1 like gene 2): involved in, IBA
- fdx2 (ferredoxin 1-like): involved in, IBA
- fdx1 (ferredoxin 1): involved in, IBA

Genes annotated directly: acts upstream of or within, IEA (6):
mt-co2, mt-cyb, ndufb3, ndufs4, sdha, wdr93

Further genes annotated to more specific terms (53):
- COX1 (cytochrome c oxidase subunit I)
- cox4i1 (cytochrome c oxidase subunit IV isoform 1)
- cox4i2 (cytochrome c oxidase subunit 4I2)
- cox5a (cytochrome c oxidase subunit Va)
- cox5b (cytochrome c oxidase subunit Vb, gene 1)
- cox5b.2 (cytochrome c oxidase subunit Vb, gene 2)
- cox6a1 (cytochrome c oxidase subunit 6A1)
- cox6a2 (cytochrome c oxidase subunit VIa polypeptide 2)
- cox6c (cytochrome c oxidase subunit VIc)
- cox6cl (cytochrome c oxidase subunit 6C like)
- cox7a1 (cytochrome c oxidase subunit 7A1)
- cox7a2 (cytochrome c oxidase subunit 7A2)
- cox7a2l (cytochrome c oxidase subunit VIIa polypeptide 2 like)
- cox7b (cytochrome c oxidase subunit VIIb)
- cox7c (cytochrome c oxidase subunit VIIc)
- cyc1 (cytochrome c-1)
- cycs (cytochrome c, somatic)
- LOC100127750 (cytochrome c oxidase subunit 4 isoform 1, mitochondrial)
- me1 (malic enzyme 1, NADP(+)-dependent, cytosolic)
- mt-co3
- mt-nd2
- mt-nd4
- mt-nd4l
- mt-nd5
- ndufa10 (NADH:ubiquinone oxidoreductase subunit A10)
- ndufa11 (NADH:ubiquinone oxidoreductase subunit A11)
- ndufa5 (NADH:ubiquinone oxidoreductase subunit A5)
- ndufa7 (NADH:ubiquinone oxidoreductase subunit A7)
- ndufa8 (NADH:ubiquinone oxidoreductase subunit A8)
- ndufaf1 (NADH:ubiquinone oxidoreductase complex assembly factor 1)
- ndufb6 (NADH:ubiquinone oxidoreductase subunit B6)
- ndufb8 (NADH:ubiquinone oxidoreductase subunit B8)
- ndufb9 (NADH:ubiquinone oxidoreductase subunit B9)
- ndufc2 (NADH:ubiquinone oxidoreductase subunit C2)
- ndufs1 (NADH:ubiquinone oxidoreductase core subunit S1)
- ndufs2 (NADH:ubiquinone oxidoreductase core subunit S2)
- ndufs6 (NADH:ubiquinone oxidoreductase subunit S6)
- ndufs8 (NADH:ubiquinone oxidoreductase core subunit S8)
- ndufv1 (NADH:ubiquinone oxidoreductase core subunit V1)
- ndufv2 (NADH:ubiquinone oxidoreductase core subunit V2)
- ndufv3 (NADH:ubiquinone oxidoreductase subunit V3)
- pm20d1 (peptidase M20 domain containing 1)
- sdhaf2 (succinate dehydrogenase complex assembly factor 2)
- sdhb (succinate dehydrogenase complex subunit B, iron sulfur (Ip))
- sdhc (succinate dehydrogenase complex subunit C)
- sdhd (succinate dehydrogenase complex subunit D, integral membrane protein)
- uqcr10 (ubiquinol-cytochrome c reductase, complex III subunit X)
- uqcr11 (ubiquinol-cytochrome c reductase, complex III subunit XI)
- uqcrb (ubiquinol-cytochrome c reductase binding protein)
- uqcrfs1 (ubiquinol-cytochrome c reductase, Rieske iron-sulfur polypeptide 1)
- uqcrh (ubiquinol-cytochrome c reductase hinge protein)
- uqcrq (ubiquinol-cytochrome c reductase complex III subunit VII)
- XB5730115 (uncharacterized XB5730115)
